# lipid droplet formation

Organism: Mus musculus
Source: Gene Ontology annotations
Aspect: biological process
Evidence codes: IBA biological aspect of ancestor; IDA direct assay; IEA electronic annotation; IGI genetic interaction; IMP mutant phenotype; ISO sequence orthology; ISS sequence or structural similarity

A process that results in the assembly, arrangement of constituent parts of a lipid droplet.

Genes annotated directly (16):
- Rnf213 (ring finger protein 213): involved in, ISS; ISO
- Bscl2 (BSCL2 lipid droplet biogenesis associated, seipin): acts upstream of or within, IDA (occurs in hepatocyte) PMID:23458123 | involved in, IDA PMID:41196993; ISS; ISO
- Fabp2 (fatty acid binding protein 2, intestinal): acts upstream of or within, IDA PMID:29317465
- Plin5 (perilipin 5): acts upstream of or within, IGI with Fabp1 (occurs in hepatic stellate cell) PMID:29317465
- Fabp4 (fatty acid binding protein 4, adipocyte): acts upstream of or within, IDA PMID:29317465
- Pisd (phosphatidylserine decarboxylase): involved in, ISS; ISO
- Cds2 (CDP-diacylglycerol synthase 2): involved in, IMP PMID:26946540; IBA; IEA; ISO
- Zfyve1 (zinc finger, FYVE domain containing 1): involved in, IMP PMID:30970241; IBA; IEA; ISO
- Adig (adipogenin): involved in, IDA PMID:41196993
- Fitm1 (fat storage-inducing transmembrane protein 1): involved in, IDA PMID:22106267; IBA; IEA
- Negr1 (neuronal growth regulator 1): acts upstream of or within, IMP PMID:31086253
- Smim22 (small integral membrane protein 22): involved in, ISO
- Fitm2 (fat storage-inducing transmembrane protein 2): involved in, IDA PMID:22106267; IMP PMID:26504167; IBA; IEA; 1 more
- Cds1 (CDP-diacylglycerol synthase 1): involved in, IMP PMID:26946540; IBA; IEA; ISO
- Mospd2 (motile sperm domain containing 2): involved in, ISS; ISO
- Fabp1 (fatty acid binding protein 1, liver): acts upstream of or within, IDA (occurs in hepatic stellate cell) PMID:29317465; IGI with Plin5 (occurs in hepatic stellate cell) PMID:29317465; IMP (occurs in hepatic stellate cell) PMID:29317465

Genes annotated directly: involved in, ISS; IEA; ISO (6):
Rab40c, Ldaf1, Aup1, Pla2g4c, Dab2ip, Sqle

Identifier: GO:0140042
Synonyms: adiposome formation; lipid body formation; lipid particle formation
Parent terms: is a lipid droplet organization; is a membraneless organelle assembly; part of lipid storage
